# chitin metabolic process

Organism: Drosophila melanogaster
Source: Gene Ontology annotations
Aspect: biological process
Evidence codes: IMP mutant phenotype

The chemical reactions and pathways involving chitin, a linear polysaccharide consisting of beta-(1->4)-linked N-acetyl-D-glucosamine residues.

Genes annotated directly (1):
- serp (serpentine): involved in, IMP PMID:31108167

Further genes annotated to more specific terms (20):
Hexo1, Idgf6, Cht6, Cht2, Idgf5, Cht10, mmy, Idgf2, Cht9, Cht4, Idgf4, Cht8, Hexo2, kkv, Chs2, Idgf3, Cht7, Cht5, Cht11, Idgf1

Identifier: GO:0006030
Synonyms: beta-1,4-linked N-acetylglucosamine metabolic process; beta-1,4-linked N-acetylglucosamine metabolism; chitin metabolism
Parent terms: is a aminoglycan metabolic process; is a amino sugar metabolic process
Child terms with annotated genes: chitin biosynthetic process (3); chitin catabolic process (17)
